# taurine

Organism: Homo sapiens
Source: Harmonizome dataset GeneRIF Biological Term Annotations
Set type: biological term
Association: gene-biological term associations from literature-supported statements describing functions of genes
Measurement: association by literature curation

An amino sulfonic acid that is the 2-amino derivative of ethanesulfonic acid. It is a naturally occurring amino acid derived from methionine and cysteine metabolism. (Chemical Entities of Biological Interest Ontology, CHEBI_15891)

Genes (20):
- SLC6A6 (solute carrier family 6 member 6)
- TUG1 (taurine up-regulated 1)
- CYP2D6 (cytochrome P450 family 2 subfamily D member 6 (gene/pseudogene))
- AGT (angiotensinogen)
- GLRA1 (glycine receptor alpha 1)
- MAPK1 (mitogen-activated protein kinase 1)
- MAPT (microtubule associated protein tau)
- MAPK3 (mitogen-activated protein kinase 3)
- NR1H3 (nuclear receptor subfamily 1 group H member 3)
- GABRR1 (gamma-aminobutyric acid type A receptor subunit rho1)
- APOB (apolipoprotein B)
- SLC36A1 (solute carrier family 36 member 1)
- HTR2A (5-hydroxytryptamine receptor 2A)
- ABCG2 (ATP binding cassette subfamily G member 2 (JR blood group))
- WT1 (WT1 transcription factor)
- HSF1 (heat shock transcription factor 1)
- EGFR (epidermal growth factor receptor)
- PPARG (peroxisome proliferator activated receptor gamma)
- SLC5A1 (solute carrier family 5 member 1)
- CAV1 (caveolin 1)
